Set: Cannabis Dependence
Species: Homo sapiens
Database: Harmonizome dataset DisGeNET Gene-Disease Associations
Description: A drug dependence that involves the continued use of cannabis despite problems related to use of the substance. (Human Disease Ontology, DOID_1849)
Link: https://www.disgenet.org/browser/0/1/0/C0006870
Set type: disease
Association: gene-disease associations curated from genetic association studies
Measurement: genetic association by data aggregation from genome-wide association and other genetic association studies

Genes (40):
- HTR1A (5-hydroxytryptamine receptor 1A)
- CAMK2B (calcium/calmodulin dependent protein kinase II beta)
- ANKK1 (ankyrin repeat and kinase domain containing 1)
- SSTR4 (somatostatin receptor 4)
- ADH1C (alcohol dehydrogenase 1C (class I), gamma polypeptide)
- AKT1 (AKT serine/threonine kinase 1)
- CNR1 (cannabinoid receptor 1)
- CLOCK (clock circadian regulator)
- ADRA1A (adrenoceptor alpha 1A)
- WASF2 (WASP family member 2)
- NRG1 (neuregulin 1)
- ABCB1 (ATP binding cassette subfamily B member 1)
- GCC1 (GRIP and coiled-coil domain containing 1)
- APOL2 (apolipoprotein L2)
- GPR42 (G protein-coupled receptor 42)
- EDNRA (endothelin receptor type A)
- HCRT (hypocretin neuropeptide precursor)
- AICDA (activation induced cytidine deaminase)
- CHRNA6 (cholinergic receptor nicotinic alpha 6 subunit)
- CALM1 (calmodulin 1)
- ADRA2B (adrenoceptor alpha 2B)
- WAS (WASP actin nucleation promoting factor)
- PDYN (prodynorphin)
- MGLL (monoglyceride lipase)
- SCARB1 (scavenger receptor class B member 1)
- ACKR3 (atypical chemokine receptor 3)
- ANKFN1 (ankyrin repeat and fibronectin type III domain containing 1)
- LPAR2 (lysophosphatidic acid receptor 2)
- FKBP5 (FKBP prolyl isomerase 5)
- BDNF (brain derived neurotrophic factor)
- CALM2 (calmodulin 2)
- BRS3 (bombesin receptor subtype 3)
- CRP (C-reactive protein)
- PENK (proenkephalin)
- CXCR6 (C-X-C motif chemokine receptor 6)
- FDFT1 (farnesyl-diphosphate farnesyltransferase 1)
- DRD2 (dopamine receptor D2)
- GABRA2 (gamma-aminobutyric acid type A receptor subunit alpha2)
- CNR2 (cannabinoid receptor 2)
- FAAH (fatty acid amide hydrolase)
